gclc
Homo sapiens, Harmonizome dataset GeneRIF Biological Term Annotations

glutamate-cysteine ligase, catalytic subunit. Glutamate-cysteine ligase, also known as gamma-glutamylcysteine synthetase is the first rate-limiting enzyme of glutathione synthesis. The enzyme consists of two subunits, a heavy catalytic subunit and a light regulatory subunit. This locus encodes the catalytic subunit, while the regulatory subunit is derived from a different gene located on chromosome 1p22-p21. Mutations at this locus have been associated with hemolytic anemia due to deficiency of gamma-glutamylcysteine synthetase and susceptibility to myocardial infarction.[provided by RefSeq, Oct 2010] (NCBI Entrez Gene Database, 2729)

Set type: biological term
Association: gene-biological term associations from literature-supported statements describing functions of genes
Measurement: association by literature curation

Genes (16):
AGT, AGTR1, CCL2, CXCL8, CYBA, CYP1A1, GCLC, GCLM, GGT1, GSR, GSTM1, GSTP1, GSTT1, IL1B, MTTP, NFE2L2
